postsynaptic endosome
Mus musculus, Gene Ontology annotations

An endosomal compartment that is part of the post-synapse. Only early and recycling endosomes are typically present in the postsynapse.

Identifier: GO:0098845
Parent terms: is a endosome; part of postsynapse
Child terms with annotated genes: postsynaptic recycling endosome (13); postsynaptic early endosome (5); postsynaptic endosome membrane (13)
Aspect: cellular component
Evidence codes: IDA direct assay; IEA electronic annotation; IMP mutant phenotype; ISO sequence orthology

Genes annotated directly (7):
- Sh3gl3 (SH3-domain GRB2-like 3): is active in, ISO
- Agap1 (ArfGAP with GTPase domain, ankyrin repeat and PH domain 1): is active in, ISO
- Nsg1 (neuron specific gene family member 1): is active in, ISO; IEA
- Kif21b (kinesin family member 21B): is active in, IDA (part of glutamatergic synapse; part of hippocampal formation) PMID:29949770; IMP (part of glutamatergic synapse; part of hippocampal formation) PMID:29949770
- Clstn1 (calsyntenin 1): is active in, IDA (part of glutamatergic synapse; part of hippocampal formation) PMID:24966372
- Arc (activity regulated cytoskeletal-associated protein): is active in, ISO
- Pik3c3 (phosphatidylinositol 3-kinase catalytic subunit type 3): is active in, IDA (part of glutamatergic synapse; part of hippocampal formation) PMID:35318705; IDA (part of GABA-ergic synapse; part of hippocampal formation) PMID:35318705; IMP (part of glutamatergic synapse; part of hippocampal formation) PMID:35318705; IMP (part of GABA-ergic synapse; part of hippocampal formation) PMID:35318705

Further genes annotated to more specific terms (19):
- Abhd17a (abhydrolase domain containing 17A)
- Abhd17b (abhydrolase domain containing 17B)
- Akap5 (A kinase anchor protein 5)
- Anp32e (acidic nuclear phosphoprotein 32 family member E)
- Ap3m1 (adaptor-related protein complex 3, mu 1 subunit)
- Eea1 (early endosome antigen 1)
- Gripap1 (GRIP1 associated protein 1)
- Mkln1 (muskelin 1, intracellular mediator containing kelch motifs)
- Myo5b (myosin VB)
- Rab11a (RAB11A, member RAS oncogene family)
- Rab11fip3 (RAB11 family interacting protein 3 (class II))
- Snx1 (sorting nexin 1)
- Snx27 (sorting nexin family member 27)
- Snx6 (sorting nexin 6)
- Stx12 (syntaxin 12)
- Tfrc (transferrin receptor)
- Tmub1 (transmembrane and ubiquitin-like domain containing 1)
- Vps26b (VPS26 retromer complex component B)
- Zdhhc2 (zinc finger, DHHC domain containing 2)
